Kinase: MAPK14 (mitogen-activated protein kinase 14)
Species: Homo sapiens
Database: KEA3, PhosphoNetworks.rawKSI library
Content: substrates found on protein microarrays (PhosphoNetworks)

Substrates (41):
ACTL6B, BFAR, CDK20, CSRP3, EIF4B, EPHA3, FOXN3, GEMIN7, GPBP1L1, GRK5, HIRIP3, HLCS, KLF4, KLHDC4, KRR1, MAD2L1, MAP4K2, MAPK1, MLX, MYF6, MYRF, NMRAL1, NOL7, NR6A1, NUP62,
PRKX, RAG2, RBBP8, RBM12, RBM17, RUNX1T1, SFMBT1, SIK1, SKAP1, SYK, TOE1, TRIM24, WDR45B, ZAP70, ZHX1, ZNF223
